# spot sensillum

Organism: Drosophila melanogaster
Source: Alliance of Genome Resources curated wild-type expression

Sensillum that resembles a spot. One of these sensilla is found in the terminal organ of the embryo/larva.

Genes expressed here (1):
- Cyp6a13 (Cytochrome P450 6a13): (embryonic stage 14, RNA in situ) PMID:19289821; (embryonic stage 13, RNA in situ) PMID:19289821; 2 more

Identifier: FBbt:00005195
Parent terms: is a external sensillum
